Organism: Homo sapiens
Source: Harmonizome dataset HuGE Navigator Gene-Phenotype Associations
Set type: phenotype
Association: gene-phenotype associations by automated GWAS curation
Measurement: genetic association by text-mining

Genes (29):
AGTR1, AGTR2, AHRR, C10orf55, CCL2, CETP, CFTR, COMT, CPB2, CYP17A1, CYP19A1, CYP1A1, CYP1A2, ESR1, ESR2, GSTM1, HLA-DRB1, HSD17B1, HSD17B2, IL10, IL1B, IL6, IRS2, MMP2, MMP9,
PGR, PTGS2, SERPINE1, TIMP2

Set: Uterine Diseases
